Compound: SJ000201681
Species: Homo sapiens
Database: DGIdb

Targets (4):
- RAD54L (RAD54 like): DTC
- RAD52 (RAD52 DNA repair protein): DTC
- KDM4A (lysine demethylase 4A): DTC
- BAZ2B (bromodomain adjacent to zinc finger domain 2B): DTC
